MHHCALL3
Homo sapiens, Harmonizome dataset CCLE Cell Line Gene Expression Profiles

disease: leukemia, acute lymphoblastic pre-B cell (Cell Line Ontology, CLO_0007716)

Set type: cell line
Association: gene-cell line associations by differential expression of gene across cell lines
Measurement: gene expression by microarray

High expression (635):
LOC441179, LOC100506459, CHST6, HTRA3, SH2D4B, DOK3, FBXW4P1, FLI1, MILR1, CAPSL, ABHD17B, CMTM8, RSBN1, STK38, ANKMY1, FBXW7, VPREB3, TRAPPC2, EBF1, TTF1, ITIH4, MYT1L, EFCAB5, GP5, OFD1,
FBRSL1, ZNF510, CNTRL, HECW1, OPALIN, DNTT, ODF2, IRAG2, IL7R, CNKSR2, EIPR1, FAM111A, ZNF618, ANKRD26P3, MDM4, VPS26B, RBM5, ABHD15, MAP3K1, KCNJ12, IGLV3-19, CCDC81, LCN8, TMEM272, TRAJ41,
LOC100128751, TTPA, TMEM131L, CLEC14A, LDLRAD4, YPEL1, ZNF367, ZNF491, TFIP11, PDCL, TASL, BARD1, SPPL2B, PHF2, KIF12, DCLRE1C, BLNK, TOP2B, TTC7A, HIVEP2, LOC100130950, LINC00427, LINC00163, VPREB1, RMI1,
MKI67, PHACTR3, NIN, MIGA2, APBB1IP, AGRP, PARP1, MERTK, NFATC2IP, LOC646214, DESI2, RMND5A, ERCC6L2, HPS4, LOC100507140, DRAXIN, P2RX1, SYNE3, PBX1, PAIP2, MYBPH, ZNF439, BLK, SNHG7, LRFN2,
MSH6, STARD9, WBP2NL, C19orf18, MPPED2, MTCL1, UPF2, IGHV3-72, RNASEL, IGHV3-23, CTCF, VN1R5, ODC1, ZNF107, ANKS1B, C9orf40, INSR, IGLV3-1, NFKB1, SAP30L, TEP1, RCSD1, GLT1D1, STK39, LOC100130219,
RORB, SETX, ZNF70, CHD1, CDK9, ZNF771, SCMH1, PIK3AP1, PAOX, NRIP1, PKD2, TARBP1, GOLGA2P5, PHF11, CENPC, RASAL1, AOX1, RAB5B, ADARB1, DLEU2, C1QTNF4, WNT16, NRG3, HAR1A, MIR600HG,
ZBTB18, INO80, QRSL1, B3GALNT2, ASXL2, MYB, ARRDC2, KDM2B, AEBP1, NUSAP1, MS4A4A, ZNF608, TBC1D14, RCBTB1, FAM193A, RAG2, POLE3, MAD2L2, SCGB1D1, ZNF672, PACC1, IGLL1, TMEM106A, ZSCAN29, MYO1H,
LRRC3B, TCL1A, VIPR2, EPC1, GLE1, RNF208, SLFNL1, BCR, TYRO3P, PAN3, VPS13A, NR2C2, ZFP2, PIK3CD, HCG27, SMC2, FPGS, PTAR1, PRKX, SH2D3C, CD96, OR5J2, CORO6, CBFB, FAM30A,
THBS4, NGLY1, URB2, FLJ38379, E2F2, PLEKHG4B, SREK1, GZMK, BCL11A, MAST3, SRSF5, LCN10, CORO2B, NOL8, ZFP91, CTBP1, POLE, IL12RB2, TLE4, SLC15A2, C21orf58, DCHS2, LIN54, ERP44, ZNF497,
GJA10, ELF2, C3orf38, RUNX1-IT1, SF1, ASF1B, CCDC62, KIF15, MEF2C, DYRK3, TCHP, NRM, BRD1, NYNRIN, LINC00588, SGSM3, ZNF626, CXCR4, ZNF169, SMC4, SGO1, UCP3, CUX1, POU2F1, ELOVL5,
LIN9, CLEC2D, LINC02909, TIFA, SLC35E3, PSMA3-AS1, ATRNL1, NCKAP5, ZNF681, LIG4, DBIL5P2, ZNF69, LOC100130458, ASPRV1, EEF2K, DKFZP586I1420, PAN3-AS1, R3HDM1, ZZEF1, CENPF, ZHX2, CTNNBL1, RGMA, SLC13A1, GRK2,
LINC01553, USP34, CENPU, AKAP9, DCANP1, RBM4B, PROCA1, ANKLE2, LGALS9, LDHAL6B, IKZF1, PTPRE, CELF6, PARP15, FAM216B, TUT4, CERK, LTK, CHST15, ALDH5A1, FSAF1, SCARF1, ZNF493, CEACAM21, POLQ,
MYH3, LAT2, SSBP2, CHFR, CATSPER2, TIFAB, INTS7, WAPL, MAPKAPK2, ZNF136, ST3GAL3, VWCE, MME, PRRC2B, FBXO43, FAM13A-AS1, DTNBP1, IGLV5-45, MYCBP2, BRCA2, ATAD2B, ASB16-AS1, RBM6, MSRA, ARID4B,
ZBTB33, KIF14, HCFC1, ZNF548, ZNF137P, GNMT, SFMBT2, KCNK12, NEURL1B, LRRC8C, APBA1, SLAIN1, PITPNM2, PNPLA7, ZSCAN16, ZNF22, GIT2, HMGB2, RAG1, BRPF1, ZNF549, LRRC8C-DT, MPP1, LRRC15, RC3H1,
BRD3, CCND3, CKAP5, TENM4, PHLPP1, FNBP4, KDM5A, GNG7, ZNF654, KDM1B, BEST3, SLC26A9, MARCHF3, ALKAL2, ZNF22-AS1, DAGLB, ZNF566, TTLL13, SLC25A25, NUCKS1, NUMA1, SRGAP2, SUN2, ZNF41, PBXIP1,
HMHB1, LOC153684, GAB1, UBA7, RCOR3, CD58, MIS18BP1, PTEN, TRAPPC8, DIP2C, SYK, LOC100130503, AMOT, VAMP1, ZNF547, LINC00494, ZRSR2, SHOC2, ITPKA, ZIK1, BACH2, STIM2, RADIL, KMT2E, SNX22,
ZNF789, DRICH1, ARMH1, COQ10A, LINC01558, CD19, HLX, CBX5, SLC41A1, CYFIP2, STMN1, IFNK, NKTR, AFDN, XIST, LOC401134, ZNF709, HECW1-IT1, EPM2AIP1, MTF2, MYO15B, OSGEP, RNF122, ADAD1, TMCO2,
LIG1, SYNPO, CKAP2L, SET, FLT3, GABPB1, SPACDR, LEF1, NASP, C12orf57, SIN3A, ARHGEF18, GPR75, HMGB1, XPO1, LOC100506606, FAM193B, PBRM1, LSM7, P2RY14, BEND5, CDKN2D, TAF1A, NFATC4, OR2J3,
E2F8, EWSR1, SCAI, CARD8, DGKE, PRP4K, SPAG6, TUBGCP5, TSNAX, ZNF143, ELK4, ODF1, CAMK4, ZNF75D, TRH, BAHD1, ZNF33A, GRAMD4, CAMSAP1, GNL1, ARID5A, C8orf44, LOC389906, KIF11, YLPM1,
CMTM7, SELL, ZBTB49, MXD3, P2RY12, SP1, UMODL1-AS1, PRR5L, ZNF559, QRICH1, CPA6, ZFHX3, P2RY8, KNTC1, ZCCHC18, C3orf62, LOC100507534, ITIH3, PAK1, TIA1, GMFG, LOC100505710, GTSF1L, CNOT8, ZNF767P,
FGF9, CGGBP1, ZNF611, TTC13, TET3, DTL, ZNF189, LINC00324, RBM14, CEP135, HCG22, NLRP3, ITSN2, EDC4, GPBP1, RB1, PTK2B, HNRNPR, NCAPD2, CEP350, PNP, ZNF154, FAAH, SNX32, CREB1,
PPHLN1, LPAR5, NIBAN3, BRIP1, PLD4, AP3M1, KCNMB1, KCNA3, NSD2, H2AX, DGKD, TSC22D4, BCL6B, PSME1, PRKCE, SERHL2, LINC00685, CREBBP, TBX21, HP1BP3, TEX10, PPP6C, C1QTNF3, PDE6D, PITPNA,
HMX2, ZNF296, NCOA5, FHIT, DOCK11, ZNF10, CEP192, PABIR3, CCDC88A, SEPTIN6, CLEC11A, R3HCC1L, ARL11, CDKN2A-AS1, AFF2, ZBTB40, BUB3, SEC31B, ZAP70, AMY2B, ZNF671, ZNF100, FUBP1, SCML4, ANP32A-IT1,
GAPVD1, ZNF879, LALBA, CDK5RAP2, LOC100128361, TBC1D13, CALHM1, TRABD, BTK, ZNF224, CCDC141, PYCR2, FLNB-AS1, LGR6, CD38, ADGRA3, ZNF594, LILRA2, ATXN7, SMARCD2, SLAMF1, SEC61A2, TERF2, ZNF257, TCF12,
ZBED4, TRAC, CFAP44, CARMIL2, PAQR4, PRG4, ZFC3H1, ZNF84, MYO7A, SZT2, WT1-AS, MDGA2, CRAMP1, CNOT6L, FOXP1-IT1, CTDSPL2, CLK1, TGFBR2, PGBDF, ABHD12B, BUB1B, CD84, FKBP15, BCL6, H4C1,
PTBP2, CAT, PATZ1, ATG16L2, ZNF678, CEP68, RNASEH2B, MPEG1, TTC9C, PDCD7

Low expression (304):
TRMT5, SNX3, SLC35E1, B9D1, TMEM128, EXOSC4, PRDX5, CHMP5, PANX2, BBOX1, LRRC4B, LOC81691, ENTPD7, CLN5, MRPS18A, PRB4, FETUB, YIF1A, HES7, RXYLT1, RYK, OLFML2B, NCKAP5L, NBR1, DNPH1,
LRRC73, NHERF2, TOMM5, PDIA5, TRIML2, UBE2F, LMBR1, BBS4, LOC642852, CSK, KLK3, RNF121, BSG, EEF1AKMT2, GNPDA1, DUSP3, AOAH, MTX2, NAMPT, MRPL58, NT5DC1, ALKBH2, KRT27, PLXNA1, CASP12,
RDH10, LACTB, PLA2G12A, DLGAP4, EHD4, ATRAID, CCDC89, ZNF778, MPP3, DSTN, DMP1, CDC34, COQ3, AGK, RNF7, RARS2, C1orf122, CREB3, KPTN, NDUFB6, LOC643085, ATOX1, DAD1, RAC3, SAMD11,
ISCU, MAL, PSMB5, CRISP2, ATP2C1, C17orf58, AGAP3, NDFIP2, CLTA, ARL1, SMIM15, NKX2-1, MMADHC, ZC2HC1C, SLC75A1, PECR, P4HA3, STOML2, SYPL1, RAB40A, TMED3, AGL, DHCR24, UFL1, PTMS,
SYAP1, TMEM14C, CEBPB, PGM3, SLC17A5, ZDHHC21, TMC7, UAP1, TMEM150A, GALNT11, VASP, LOC440981, PLEC, EPN2, PIP4K2C, NCKAP1, SNX33, NIPSNAP1, DNAJB2, ORC3, SHB, COX7A2, TPM1, BAG3, PINK1,
FCN2, CCNC, DVL1, SLC38A6, ADAM30, DEDD2, PAQR3, DTD1, QDPR, CDC42BPB, TTC38, GTF3C3, RARRES2, ARL6, CYSTM1, VPS37C, PDLIM5, AACS, UQCR11, ACVR2A, MNAT1, MTSS2, VCP, BIVM, AMZ2,
ZNF697, RAB1A, MAIP1, SYS1, ATP6V0A1, HES1, ABCC10, ZBTB38, FLJ23867, CNOT12, SIL1, SKI, VEGFA, PGRMC1, SDHAF1, MORN4, ZNF707, NACC2, MUM1, NT5C, SELENOS, EMC2, SERINC1, MRPL13, SIGMAR1,
TMEM51, TMPRSS11E, SRPRB, GRP, EI24, R3HDM4, CCDC47, ANAPC13, TNK1, ADAM9, NDFIP1, DNM3OS, IRF2BPL, SLC39A1, NHERF1, RRAS2, TUBE1, FAM174A, TPCN2, TSPAN32, LAMP2, PLD3, PCDHB11, SLC36A1, YES1,
B4GALT5, GIPC1, DOCK5, TMEM132A, ZNF208, TM2D3, KLRD1, RPN2, RRBP1, DCLRE1A, RWDD1, PLOD1, SSR3, BOLA3, UNC50, RBFOX2, CAPS2, PDXK, LMBRD1, REXO2, SNHG11, APTX, AMHR2, SLC39A14, RPF2,
MORN2, DDIT4, FOXO3, DRC10, MRPL33, PRELID1, SCD, CLTRN, ACP2, TRIM32, ZC2HC1A, PFN2, MTFR1, TOM1L1, MYO1C, TLE3, RAI2, CCDC149, FAM229B, STXBP5, CETN1, EPOR, ZNF223, PAPSS1, LYSMD1,
PERP, SLC29A4, PLS1, RRP36, EXT1, OTUB2, ZNF280D, PRDX4, LYRM2, DLG5, MINPP1, HAGHL, ATG5, DEPDC4, RAB23, RIDA, MYO6, EPRS1, KLHL27, MYDGF, MTMR11, FKBP4, SLC49A4, PLBD2, DST,
PFDN4, SRD5A1, ARHGAP32, PSG3, LMNA, BLOC1S2, DHCR7, LURAP1, HELZ2, MXI1, PCBD1, OTUD7B, FDX2, PLEKHH1, TMEM147, SFTA3, HCST, AKR1C4, VMP1, GNG13, DHX32, PON2, SH3BP5, LGALS3, CACNG5,
CHLSN, PELO, PHOSPHO1, JSRP1
